Phenotype: centrum
Organism: Danio rerio
Source: ZFIN single-gene phenotypes, by affected structure or process
Aspect: zebrafish anatomy
Centra are represented by mineralized, calcified, or ossified portions that surround the notochord. The autocentrum, present in Danio and all other living teleosts, is formed by direct ossification outside the elastica externa of the notochord (Arratia, 1999).
Identifier: ZFA:0000126
Synonyms: autocentrum
Parent terms: is a endochondral bone; part of vertebra
Child terms with annotated genes: vertebral body end plate (5)

Genes whose perturbation gives this phenotype (29):
- abcc6a (ATP binding cassette subfamily C member 6a): (increased volume) abcc6a<zf3475/zf3475> (AB) ZDB-PUB-210103-1; (increased volume) abcc6a<zf3476/zf3476> (AB) ZDB-PUB-210103-1; (mineral increased mass density) abcc6a<zf3476/zf3476> (AB) ZDB-PUB-210103-1; 1 more
- atp6v1h (ATPase H+ transporting V1 subunit H): (hollow) atp6v1h<la439/+> ZDB-PUB-170206-6
- b3galt6 (beta-1,3-galactosyltransferase 6): (decreased volume) b3galt6<cmg20/cmg20> ZDB-PUB-201229-37; (bone tissue mislocalised) b3galt6<cmg20/cmg20> ZDB-PUB-201229-37; (obsolete collagen-containing extracellular matrix disorganized) b3galt6<cmg20/cmg20> ZDB-PUB-201229-37
- bmp1a (bone morphogenetic protein 1a): (increased mass density) bmp1a<sa2416/sa2416> ZDB-PUB-170909-4; (increased volume) bmp1a<sa2416/sa2416> ZDB-PUB-170909-4; (increased thickness) bmp1a<sa2416/sa2416> ZDB-PUB-170909-4; 6 more
- bmp6 (bone morphogenetic protein 6): (eroding) bmp6<z52/+> (TU) ZDB-PUB-230318-44; (structure) bmp6<z52/+> (TU) ZDB-PUB-230318-44; (bone tissue mislocalised) TU + CRISPR5-bmp6 + CRISPR6-bmp6 ZDB-PUB-230318-44; 2 more
- cmn (calymmin): (malformed) cmn<dmh16/+>; hu7478Tg; pd1151Tg ZDB-PUB-200620-24; (notochord outer sheath cell spatial pattern) cmn<dmh16/+>; hu7478Tg; pd1151Tg ZDB-PUB-200620-24; (osteoblast development decreased process quality) cmn<dmh16/+>; hu7478Tg; pd1151Tg; pd45Tg ZDB-PUB-200620-24; 4 more
- col1a1a (collagen, type I, alpha 1a): (dysplastic) col1a1a<dc124/+> (AB) ZDB-PUB-180418-64; (central region calcified) col1a1a<dc124/+> (AB) ZDB-PUB-180418-64; (decreased volume) col1a1a<dmh14/+> ZDB-PUB-180808-7; 8 more
- col1a1b (collagen, type I, alpha 1b): (increased thickness) col1a1b<sa12931/+> ZDB-PUB-180808-7; (decreased volume) col1a1b<dmh29/+> ZDB-PUB-180808-7; (bone mineralization increased process quality) col1a1b<dmh29/+> ZDB-PUB-180808-7; 1 more
- col1a2 (collagen, type I, alpha 2): (decreased thickness) col1a2<sa17981/+> ZDB-PUB-180808-7; (decreased thickness) col1a2<sa17981/sa17981> ZDB-PUB-180808-7; (bone mineralization increased process quality) col1a2<dmh15/+> ZDB-PUB-180808-7; 2 more
- col8a1a (collagen, type VIII, alpha 1a): (fused with centrum) col8a1a<vu41/vu41>; nu12Tg ZDB-PUB-140210-27; (irregular spatial pattern) col8a1a<vu41/vu41>; nu12Tg ZDB-PUB-140210-27; (malformed) col8a1a<vu41/vu41>; nu12Tg ZDB-PUB-140210-27; 3 more
- csf1ra (colony stimulating factor 1 receptor, a): (bone mineralization increased process quality) csf1ra<mh5/mh5> (AB) ZDB-PUB-200115-2; (increased diameter) csf1ra<mh5/mh5> (AB) ZDB-PUB-200115-2; (increased mass density) csf1ra<mh5/mh5> (AB) ZDB-PUB-200115-2
- csf1rb (colony stimulating factor 1 receptor, b): (bone mineralization increased process quality) csf1rb<mh108/mh108> (AB) ZDB-PUB-200115-2; (decreased volume) csf1rb<mh108/mh108> (AB) ZDB-PUB-200115-2; (increased mass density) csf1rb<mh108/mh108> (AB) ZDB-PUB-200115-2
- cyp26b1 (cytochrome P450 family 26 subfamily B member 1): (ossified) cyp26b1<ti230g/ti230g> ZDB-PUB-081022-35; (ossified) cyp26b1<ti230g/+> ZDB-PUB-081022-35; (ossified) WT + MO5-cyp26b1 ZDB-PUB-081022-35
- dml: (decreased amount) dml<tn8/+> ZDB-PUB-970108-4
- dstyk (dual serine/threonine and tyrosine protein kinase): (disorganized) dstyk<cq75/cq75>; cq77Tg (AB) ZDB-PUB-200128-2; (irregularly shaped) dstyk<cq75/cq75>; cq77Tg (AB) ZDB-PUB-200128-2; (bone mineralization decreased process quality) dstyk<cq75/cq75> (AB) ZDB-PUB-200128-2; 1 more
- efemp1 (EGF-like fibulin extracellular matrix protein 1): (increased mass density) efemp1<ulg074/ulg074> (AB) ZDB-PUB-240111-10
- entpd5a (ectonucleoside triphosphate diphosphohydrolase 5a): (bone mineralization decreased process quality) entpd5a<hu3718/hu3718> ZDB-PUB-200130-13
- gba1 (glucosylceramidase beta 1): (bone mineralization decreased occurrence) WT + MO2-gba1 ZDB-PUB-141019-3; (bone mineralization decreased occurrence) gba1<sa1621/sa1621> ZDB-PUB-141019-3
- gja1b (gap junction protein alpha 1b): (malformed) gja1b<tl28d/+> ZDB-PUB-160430-1; (morphology) gja1b<tl28d/+> ZDB-PUB-160430-1
- hes6 (hes family bHLH transcription factor 6): (morphology) hes6<zf2172/zf2172> ZDB-PUB-180407-4
- lrp5 (low density lipoprotein receptor-related protein 5): (decreased volume) AB + CRISPR3-lrp5 ZDB-PUB-210507-19; (decreased thickness) lrp5<sa11097/sa11097> (AB) ZDB-PUB-210507-19; (decreased mass density) AB + CRISPR3-lrp5 ZDB-PUB-210507-19; 2 more
- ltbp1 (latent transforming growth factor beta binding protein 1): (increased thickness) ltbp1<cmg67/cmg67> ZDB-PUB-210516-3; (increased volume) ltbp1<cmg67/cmg67> ZDB-PUB-210516-3; (decreased mass density) ltbp1<cmg67/cmg67> ZDB-PUB-210516-3
- plod2 (procollagen-lysine, 2-oxoglutarate 5-dioxygenase 2): (decreased length) plod2<sa1768/sa1768> ZDB-PUB-170909-4; (bone mineralization increased process quality) plod2<sa1768/sa1768> ZDB-PUB-170909-4; (increased volume) plod2<sa1768/sa1768> ZDB-PUB-170909-4; 5 more
- sp7 (Sp7 transcription factor): (shape) sp7<hu2790/hu2790> ZDB-PUB-210902-3
- tbx6 (T-box transcription factor 6): (length) tbx6<te314a/te314a> ZDB-PUB-970210-13
- tonsl (tonsoku-like, DNA repair protein): (increased amount) tonsl<b1348/b1348> ZDB-PUB-190219-5; (increased amount) tonsl<b1347/b1347> ZDB-PUB-190219-5
- trpm7 (transient receptor potential cation channel, subfamily M, member 7): (composition) trpm7<j124e1/j124e1> ZDB-PUB-050413-15
- tshr (thyroid stimulating hormone receptor): (increased mass density) tshr<b1071/b1071> ZDB-PUB-170909-4; (bone mineralization increased process quality) tshr<b1071/b1071> ZDB-PUB-170909-4
- wrn (WRN RecQ like helicase): (absent) wrn<sa34829/sa34829> ZDB-PUB-220920-33

Further genes annotated to more specific terms (3):
- ctsk (cathepsin K)
- p3h1 (prolyl 3-hydroxylase 1)
- crtap (cartilage associated protein)
